Spinal Fusion
Homo sapiens, Harmonizome dataset DisGeNET Gene-Disease Associations

Link: https://www.disgenet.org/browser/0/1/0/C3278509
Set type: disease
Association: gene-disease associations curated from genetic association studies
Measurement: genetic association by data aggregation from genome-wide association and other genetic association studies

Genes (64):
MYH3, PIK3CD, PUF60, PIEZO2, PTH, PAX1, VEGFA, POMC, SOX2, BMP4, BMP2, ROR2, SYNGAP1, ARSA, IVD, ACSS2, BMP7, CHRND, CALCA, LETM1, NELL1, SIX6, REN, NSD2, CD38,
FKRP, OPN1MW2, GDF2, AR, SUFU, FLNB, SPINK1, NHS, FGFRL1, CD6, GDF5, SMAD4, NOTCH3, CPLX1, TBX6, FGF2, HGD, OPN1MW, PIK3CG, PTCH2, CHRNA1, BMPR2, GPC3, SMURF1, GPC4,
SALL4, GDF6, SOX5, PIK3CA, ACCS, TP63, CTBP1, PTCH1, CHRNG, PIK3CB, LEP, PLA2G15, LOC101060233, ANKRD11
